Relations of Homo sapiens APMAP in curated interaction databases, through Pathway Commons

APMAP interacts with ADAM10 (IntAct) [PMID 26686862]; AGR2 (BioGRID) [PMID 30575818]; AMFR (BioGRID) [PMID 32614325]; ANLN (BioGRID) [PMID 35271311]; APBB1 (IntAct) [PMID 24284412]; ATF2 (IntAct/BioGRID) [PMID 22304920]; BIRC3 (BioGRID) [PMID 30948266]; C9orf78 (BioGRID) [PMID 35241646]; CANX (BioGRID) [PMID 26344197, 35271311]; CD177 (IntAct) [PMID 21193407]; CD81 (IntAct) [PMID 32900848]; CFTR (IntAct/BioGRID) [PMID 26618866, 36012204]; CLGN (BioGRID) [PMID 26344197]; COPA (BioGRID) [PMID 35271311]; COPB2 (BioGRID) [PMID 35271311]; COPE (BioGRID) [PMID 35271311]; COPG2 (BioGRID) [PMID 35271311]; COPS5 (BioGRID) [PMID 31950832]; COPZ1 (BioGRID) [PMID 35271311]; CUL7 (BioGRID) [PMID 24711643]; ECH1 (BioGRID) [PMID 24981860]; EPHA8 (IntAct/BioGRID) [PMID 35384245]; ESR2 (BioGRID) [PMID 29509190]; ETFA (BioGRID) [PMID 26344197]; FAM209A (IntAct/BioGRID) [PMID 32296183].
APMAP interacts with FAM20C (BioGRID) [PMID 32149426]; FBXO6 (BioGRID) [PMID 22268729]; FGFR1 (IntAct/BioGRID) [PMID 35384245]; FLT4 (IntAct/BioGRID) [PMID 35384245]; FNDC3A (BioGRID) [PMID 32963011]; HNRNPDL (BioGRID) [PMID 26344197]; HNRNPL (BioGRID) [PMID 28611215]; HSPA1A (BioGRID) [PMID 32687490]; HSPA1B (BioGRID) [PMID 32687490]; HSPA7 (BioGRID) [PMID 32687490]; INTU (IntAct/BioGRID) [PMID 27173435]; KCNIP1 (BioGRID) [PMID 33961781]; KCNK3 (IntAct) [PMID 36012204]; LOXL3 (IntAct/HPRD) [PMID 16169070]; LRRC59 (BioGRID) [PMID 34079125]; MOV10 (BioGRID) [PMID 22658674]; MRPL28 (BioGRID) [PMID 26344197]; MUSK (IntAct/BioGRID) [PMID 35384245]; MYLK4 (IntAct/BioGRID) [PMID 32707033]; NCAPD3 (IntAct) [PMID 29028794]; NPC1 (BioGRID) [PMID 33144569]; NR3C1 (BioGRID) [PMID 35124280]; NTRK1 (IntAct/BioGRID) [PMID 25921289, 35384245]; NXF1 (BioGRID) [PMID 22658674]; OGT (BioGRID) [PMID 32994395].
APMAP interacts with PDIA4 (BioGRID) [PMID 34079125]; PER2 (BioGRID) [PMID 35122331]; POMK (IntAct/BioGRID) [PMID 32707033]; PRKN (BioGRID) [PMID 35256949, 35509820]; PRNP (BioGRID) [PMID 36543142]; RAF1 (BioGRID) [PMID 36244648]; RASA4 (IntAct/HPRD) [PMID 16169070]; RIGI (BioGRID) [PMID 32513696]; RNF185 (BioGRID) [PMID 32614325]; RNF4 (BioGRID) [PMID 29180619]; SEC61B (BioGRID) [PMID 34079125]; SLC16A11 (IntAct) [PMID 28666119]; SMAD3 (BioGRID) [PMID 21988832]; SRPK1 (IntAct) [PMID 23602568]; SYNE3 (BioGRID) [PMID 34079125]; TAGLN (IntAct) [PMID 32774160]; TCOF1 (IntAct/BioGRID) [PMID 30021884]; TCTN1 (IntAct/BioGRID) [PMID 26638075]; TEX101 (IntAct/BioGRID) [PMID 30097533]; TRIM67 (BioGRID) [PMID 36215168]; TSPAN15 (IntAct) [PMID 26686862]; UBQLN2 (BioGRID) [PMID 30442662]; UGT2B7 (IntAct) [PMID 24366439]; VAPA (BioGRID) [PMID 34079125]; VIRMA (BioGRID) [PMID 29507755].
APMAP interacts with ZRANB1 (BioGRID) [PMID 35944360].